microRNA set: PTK6
Species: Homo sapiens
Database: miEAA, miRTarBase mature

microRNAs (69):
hsa-miR-1228-3p, hsa-miR-1247-3p, hsa-miR-1262, hsa-miR-1273h-5p, hsa-miR-1306-5p, hsa-miR-149-3p, hsa-miR-1827, hsa-miR-191-3p, hsa-miR-1910-3p, hsa-miR-2467-3p, hsa-miR-30b-3p, hsa-miR-30c-1-3p, hsa-miR-30c-2-3p, hsa-miR-34b-3p, hsa-miR-3614-5p, hsa-miR-3675-3p, hsa-miR-3689a-3p, hsa-miR-3689b-3p, hsa-miR-3689c, hsa-miR-377-3p, hsa-miR-377-5p, hsa-miR-3926, hsa-miR-3929, hsa-miR-4252, hsa-miR-4257,
hsa-miR-4470, hsa-miR-4478, hsa-miR-454-5p, hsa-miR-455-3p, hsa-miR-4649-3p, hsa-miR-4701-3p, hsa-miR-4722-5p, hsa-miR-4728-5p, hsa-miR-4740-3p, hsa-miR-485-5p, hsa-miR-542-3p, hsa-miR-548as-3p, hsa-miR-548s, hsa-miR-5587-5p, hsa-miR-6086, hsa-miR-622, hsa-miR-6499-3p, hsa-miR-6500-3p, hsa-miR-6511a-5p, hsa-miR-6512-3p, hsa-miR-6516-5p, hsa-miR-652-5p, hsa-miR-661, hsa-miR-665, hsa-miR-6720-5p,
hsa-miR-6736-5p, hsa-miR-6742-3p, hsa-miR-6776-5p, hsa-miR-6779-5p, hsa-miR-6780a-5p, hsa-miR-6785-5p, hsa-miR-6788-5p, hsa-miR-6799-5p, hsa-miR-6807-5p, hsa-miR-6808-5p, hsa-miR-6849-3p, hsa-miR-6883-5p, hsa-miR-6884-5p, hsa-miR-6893-5p, hsa-miR-7106-5p, hsa-miR-7160-5p, hsa-miR-766-3p, hsa-miR-940, hsa-miR-942-3p
